GO term: ABC-type thiamine transporter activity
Species: Escherichia coli K-12
Database: Gene Ontology annotations
Description: Enables the transfer of a solute or solutes from one side of a membrane to the other according to the reaction: ATP + H2O + thiamine(out) = ADP + H+ + phosphate + thiamine(in).
Identifier: GO:0048502
Synonyms: thiamin pyrophosphate ABC transporter; thiamine ABC transporter
Parent terms: is a thiamine transmembrane transporter activity; is a ABC-type azole transporter activity
Aspect: molecular function
Evidence codes: IEA electronic annotation; NAS non-traceable author statement

Genes annotated directly (1):
- thiQ (thiamine ABC transporter ATP binding subunit): enables, IEA

Complexes and other annotated entities (1):
- Thiamine ABC transporter complex: enables, NAS PMID:9535878
